ZNF697 (zinc finger protein 697)
Homo sapiens, ChEA3 tissue library, innate immunity

Content: genes co-expressed with the factor in samples of this tissue

Co-expressed genes (300):
OTUD4, ITGA5, HSD3BP5, NUMB, PTPN12, ZC3H12C, MFSD2A, ADAM17, PPARD, RP3-342P20.2, ABL2, CD109, ASAP1, ALCAM, ARHGEF2, CHST11, PURB, LONRF3, ATP1A1, ATP13A3, VPS37C, UXS1, LRCH1, DOT1L, ZMPSTE24,
ATP2B1, SRF, MYEOV, NBPF4, PRR32, FBXO28, RFX8, DNAJB5, CSF1, DUSP6, SLC43A3, ZFP69B, USP12, CYP19A1, STK10, NFYC, HMGA1, LIMS1, RTL3, MAGEB2, RP11-486B10.4, GEM, MYO1E, XAGE1B, LDHAL6B,
VASP, IRAK2, SACK1H, SP9, BTG2, PCDHGA11, FOXL2, RLF, XAGE1A, BCL2L2, NOMO1, ZNF202, TDO2, TRAF3, INAVA, TWIST1, SPATA31F3, CAP1, FNDC3B, PCSK6, PABPC4, SUN2, KNOP1P1, SYNJ2, UCN2,
SLC39A14, STARD8, PINLYP, DGKH, HIVEP3, TUT7, ULBP2, WDR26, RPS6KA3, SQLE, LRP12, TMTC1, SLC11A2, NCR3LG1, TP53BP2, SMAP2, RUSC2, RP11-488L18.4, TNS3, ISM1, DYNLT5, DCAF12L1, PLEK, OCSTAMP, RASAL2,
AGT, CSPG4P13, IL1B, MAPK6, NTSR1, RGCC, HMGA1P1, NRIP3, ADAMTS8, CTD-2620I22.2, EMP1, SPRY2, NKX2-4, NR3C1, DUSP10, SATB2, DUSP7, SLC12A8, AHCYL1, KLHL38, ZDHHC5, SLC9A1, DERL1, PRAME, AMPD3,
PHLDA1, KANK1, ZCCHC2, DUSP14, ACSL4, NKX6-1, BCL6, RHBDF1, PPT1, CDC42SE1, C3orf80, ITPRIP, RPS6KA2, MSN, LIF, RP11-550F7.1, LRRC8B, RPRD1B, PTGS1, CD276, SLC12A6, TAB2, MTF1, ERMAP, ITGAX,
PAQR5, SHOX2, CITED4, PACSIN2, ROBO4, PLK3, MTND2P28, WT1, APOC4-APOC2, SDC2, NFE2L2, ADGRE2, C6orf120, TNFSF14, SH3BP2, ZNF804A, SPOCD1, NUS1, BAG3, SERPINB8, FAM216B, FMNL3, HMGXB3, MTRR, MAP3K7CL,
SERTAD2, FAR2, FUT4, CHI3L1, RP5-1052I5.2, AP3D1, MRAS, SPATA31F2P, RGS16, MTRF1L, RP11-347H15.1, YBX1P1, CDV3, SAMD4B, FGFRL1, GIPC3, ZSWIM4, VPS37A, HSPB7, TAF5L, IGFBP3, ARAP3, SPA17, MMP14, CHSY1,
TATDN2P2, FOXJ3, NEK6, DOCK5, SLC20A1, USP2, MAFF, RASSF5, YRDC, OTX1, PIK3CB, FOSL1, RPS6KA1, GNRHR2P1, N4BP3, EGR2, MTSS1, NSMAF, PLXNA1, PPIF, MAML2, CARS1P2, CXCL8, PPP1R2P4, DAGLA,
RASGRF1, SNX9, HSD3B1, BRPF3, TMEM185B, HBEGF, MEIOB, LANCL3, BARX1, UBE2Q1, MAFK, SLAIN2, KCNQ4, RUNX1, ERMP1, BMP1, CASS4, VAV3, PRKCD, SGMS2, LIMK1, LASP1, AKIRIN2, ITGA6, SLC17A7,
ZNF646, NOMO3, SZT2, DMRT3, MEF2A, UTP25, SLC4A7, SAV1, ADNP2, ITGB2, AC255361.1, PRR16, RP11-3J10.7, SRC, PPP2R5A, OSGIN2, CCL21, PHLDB1, NAF1, TRPA1, SGK1, ARHGAP31, ZFYVE16, ZNF316, PDLIM5,
UPP1, APOC2, OLIG2, CPNE2, SACK1G, FOXE1, BRPF1, TMED5, NOL6, OSBPL8, BCL7B, CTPS1, IL6R, F3, SPATA9, TNFSF15, ZNF513, PSEN1, HSD3B2, TLN1, ZC3H12A, MT-CO2, TSLIG3A, LCP2, ZBTB43
